Organism: Homo sapiens
Source: Enrichr library Rare Diseases GeneRIF Gene Lists
Set type: genes associated with a disease
Resource: https://www.ncbi.nlm.nih.gov/gene/about-generif

Genes (47):
THPO, CT45A2, BRD4, MEN1, MTHFR, NCAM1, MIR126, TLX3, AVEN, GSTM1, IDO1, CD93, RUVBL2, MECOM, PBX1, KMT2A, MSI2, BCL11B, KMT2B, ABCB1, SYNCRIP, MAML2, KIT, GSTT1, ABCC1,
IL2RA, PROM1, PARP1, PSIP1, SETBP1, CD79A, CEACAM6, GSTP1, NUP98, SPI1, FOXP3, IL3, RUNX1, PRDM9, P2RY8, FLT3, AFF1, MLLT3, DNMT3A, DOT1L, CDKN2B, PAX5

Set: Acute biphenotypic leukemia
